Organism: Homo sapiens
Source: Harmonizome dataset Pathway Commons Protein-Protein Interactions
Set type: interacting protein
Association: protein-protein associations from low-throughput or high-throughput protein-protein interaction data
Measurement: association by data aggregation

Genes (14):
CSNK2A1, CSNK2A2, CSNK2B, CTNND1, CTNND2, EGFR, ERBB2, ERBB3, ERBB4, FER, FYN, PTPN1, SRC, UBC

Gene list: PCDHB2
protocadherin beta 2. This gene is a member of the protocadherin beta gene cluster, one of three related gene clusters tandemly linked on chromosome five. The gene clusters demonstrate an unusual genomic organization similar to that of B-cell and T-cell receptor gene clusters. The beta cluster contains 16 genes and 3 pseudogenes, each encoding 6 extracellular cadherin domains and a cytoplasmic tail that deviates from others in the cadherin superfamily. The extracellular domains interact in a homophilic manner to specify differential cell-cell connections. Unlike the alpha and gamma clusters, the transcripts from these genes are made up of only one large exon, not sharing common 3' exons as expected. These neural cadherin-like cell adhesion proteins are integral plasma membrane proteins. Their specific functions are unknown but they most likely play a critical role in the establishment and function of specific cell-cell neural connections. [provided by RefSeq, Jul 2008] (NCBI Entrez Gene Database, 56133)
Link: http://www.ncbi.nlm.nih.gov/gene/56133
